# enterocyte

Organism: Drosophila melanogaster
Source: FlyBase phenotype annotations (phenotypic class, or the anatomical structure affected)

Specialized epithelial cell of the gut. A large, polyploid, cuboidal or low-columnar epithelial cell with its nucleus in the middle and a mass of microvilli (brush border) on its apical surface. On its basal side, extensive infoldings of the plasma membrane form a labyrinth which fills the lower half of the cell. It is attached to adjacent enterocytes by smooth septate junctions.

Genes whose perturbation gives this phenotype (8):
- Cat (Catalase): Cat<n1> PMID:18284659
- ct (cut): ct<C145> (ectopic, somatic clone) PMID:29714689
- Myo61F (Myosin 61F): Myo61F<920> PMID:17855510
- neur (neuralized): neur<11> (somatic clone) PMID:20147375
- Pink1 (PTEN-induced putative kinase 1): Pink1<B9> (prepupal stage, somatic clone) PMID:27575041
- Ras85D (Ras oncogene at 85D): Ras85D<ΔC40B> PMID:21167805
- Sox21a (Sox21a): Sox21a<6> (somatic clone) PMID:26690827
- Stat92E (Signal-transducer and activator of transcription protein at 92E): Stat92E<397> (somatic clone) PMID:26690827

Further genes annotated to more specific terms (24):
- Sox100B (Sox100B)
- Mad (Mothers against dpp)
- rumi (rumi)
- alpha-Spec (alpha Spectrin)
- Chsy (Chondroitin sulfate synthase)
- kst (karst)
- PXo (P[[i]]-sensitive XPR1 orthologue)
- wg (wingless)
- pHCl-2 (pH-sensitive chloride channel 2)
- kis (kismet)
- abd-A (abdominal A)
- Atg101 (Autophagy-related 101)
- beta-Spec (beta Spectrin)
- mGluR (metabotropic Glutamate Receptor)
- lab (labial)
- mir-bft (bereft)
- Gp93 (Glycoprotein 93)
- GATAe (GATAe)
- dve (defective proventriculus)
- acs (arcus)
- Diedel (diedel)
- Atg9 (Autophagy-related 9)
- Sara (Smad anchor for receptor activation)
- ecd (ecdysoneless)

Identifier: FBbt:00007042
Synonyms: EC
Parent terms: is a epithelial cell; part of gut epithelium
Child terms with annotated genes: adult enterocyte (12); larval enterocyte (3); midgut enterocyte (22)
